# response to decreased oxygen levels

Organism: Sus scrofa
Source: Gene Ontology annotations
Aspect: biological process
Evidence codes: IEA electronic annotation

Any process that results in a change in state or activity of a cell or an organism (in terms of movement, secretion, enzyme production, gene expression, etc.) as a result of a stimulus reflecting a decline in the level of oxygen.

Genes annotated directly (1):
- NPPC (natriuretic peptide C): involved in, IEA

Further genes annotated to more specific terms (86):
PTGS2, ASCL2, LIMD1, NKX3-1, ANG, EGLN3, AQP1, ARNT, CD24, TGFB1, BBC3, HIF3A, PGF, LONP1, EP300, NFE2L2, CBFA2T3, NOP53, HIF1A, VEGFA, RGCC, SMAD4, CHRNB2, ALKBH5, PINK1,
CPEB2, VEGFB, MYC, CIAO3, PLOD2, DDIT4, TIGAR, ITPR2, TGFB2, BAD, MT3, FABP1, UCP2, CHRNA4, LOXL2, HMOX2, MMP2, MYOCD, KLHL17, PRL, OPRD1, CXCR4, ADAM17, PDK3, BNIP3,
PML, TGFB3, GATA6, TERT, EPAS1, UBQLN1, SFRP1, ALAS2, VEGFC, ANGPT4, TH, NOTCH1, SRF, RYR1, NGB, FAM162A, ADAM8, ITPR1, NDRG1, MDM2, MTOR, EGR1, PTGIS, ADA, SIRT2,
HP1BP3, SLC8A3, WTIP, EGLN1, VEGFD, P4HB, ATF2, TWIST1, FMN2, PGK1, DPP4

Identifier: GO:0036293
Synonyms: response to lowered oxygen levels
Parent terms: is a response to oxygen levels
Child terms with annotated genes: response to hypoxia (86); cellular response to decreased oxygen levels (45); response to oxygen-glucose deprivation (1)
